Organism: Homo sapiens
Source: Enrichr library CellMarker Augmented 2021
Set type: marker genes of a cell type
Resource: http://biocc.hrbmu.edu.cn/CellMarker/

Genes (10):
- MSI1 (musashi RNA binding protein 1)
- SOX9 (SRY-box transcription factor 9)
- BMI1 (BMI1 proto-oncogene, polycomb ring finger)
- EPHB2 (EPH receptor B2)
- DCLK1 (doublecortin like kinase 1)
- CD24 (CD24 molecule)
- ASCL2 (achaete-scute family bHLH transcription factor 2)
- ALCAM (activated leukocyte cell adhesion molecule)
- LGR5 (leucine rich repeat containing G protein-coupled receptor 5)
- BMPR1A (bone morphogenetic protein receptor type 1A)

Gene set: Intestinal Stem cell:Small Intestine
